Disease: Neoplasm Invasiveness
Species: Homo sapiens
Database: DisGeNET, curated associations
UMLS: C0027626
Class: Pathologic Function

Associated genes (184):
- PLAUR: score 0.50; CTD; 1 papers
- CHI3L1: score 0.31; CTD; 1 papers
- MMP1: score 0.31; CTD; 1 papers
- MMP9: score 0.31; CTD; 7 papers
- TIMP1: score 0.31; CTD; 1 papers
- ACO1: score 0.30; CTD; 1 papers
- ACTB: score 0.30; CTD; 1 papers
- AHR: score 0.30; CTD; 2 papers
- ALDOA: score 0.30; CTD; 1 papers
- ALOX5: score 0.30; CTD; 1 papers
- AMBP: score 0.30; CTD; 1 papers
- ANXA1: score 0.30; CTD; 1 papers
- ANXA2: score 0.30; CTD; 1 papers
- ARF1: score 0.30; CTD; 1 papers
- RHOA: score 0.30; CTD; 1 papers
- AXL: score 0.30; CTD; 1 papers
- BSG: score 0.30; CTD; 1 papers
- CALR: score 0.30; CTD; 1 papers
- CALU: score 0.30; CTD; 1 papers
- CAT: score 0.30; CTD; 2 papers
- CDH1: score 0.30; CTD; 2 papers
- CDH2 (cadherin 2): score 0.30; CTD; 1 papers
- CDKN2A: score 0.30; CTD; 1 papers
- CFL1 (cofilin 1): score 0.30; CTD; 1 papers
- CHRNA7: score 0.30; CTD; 1 papers
- CSTB: score 0.30; CTD; 2 papers
- CTBP2: score 0.30; CTD; 1 papers
- CTNNB1: score 0.30; CTD; 2 papers
- CTSB: score 0.30; CTD; 2 papers
- CTSD: score 0.30; CTD; 1 papers
- CTSS: score 0.30; CTD; 1 papers
- CYP2E1: score 0.30; CTD; 1 papers
- DLX4: score 0.30; CTD; 1 papers
- DMD: score 0.30; CTD; 1 papers
- DNMT1: score 0.30; CTD; 1 papers
- EDNRB: score 0.30; CTD; 1 papers
- EEF2: score 0.30; CTD; 1 papers
- EGF (epidermal growth factor): score 0.30; CTD; 5 papers
- EGFR: score 0.30; CTD; 2 papers
- EIF4E: score 0.30; CTD; 1 papers
- EN1: score 0.30; CTD; 1 papers
- ENO1 (enolase 1): score 0.30; CTD; 1 papers
- EPO: score 0.30; CTD; 1 papers
- EPOR: score 0.30; CTD; 1 papers
- EPS8: score 0.30; CTD; 1 papers
- ESR1: score 0.30; CTD; 2 papers
- FN1: score 0.30; CTD; 1 papers
- FTH1 (ferritin heavy chain 1): score 0.30; CTD; 1 papers
- FTL: score 0.30; CTD; 1 papers
- HGF: score 0.30; CTD; 2 papers
- NRG1: score 0.30; CTD; 1 papers
- HIF1A: score 0.30; CTD; 2 papers
- HMGCS2: score 0.30; CTD; 1 papers
- HMOX1: score 0.30; CTD; 1 papers
- HRAS: score 0.30; CTD; 1 papers
- ID4: score 0.30; CTD; 1 papers
- IGF1: score 0.30; CTD; 1 papers
- IL1B: score 0.30; CTD; 1 papers
- IL1RN: score 0.30; CTD; 1 papers
- IL6: score 0.30; CTD; 1 papers
- INS: score 0.30; CTD; 1 papers
- IREB2: score 0.30; CTD; 1 papers
- ITGA5: score 0.30; CTD; 1 papers
- ITGB1: score 0.30; CTD; 1 papers
- ITPK1: score 0.30; CTD; 1 papers
- CD82: score 0.30; CTD; 1 papers
- KRT7: score 0.30; CTD; 1 papers
- KRT19: score 0.30; CTD; 1 papers
- RPSA: score 0.30; CTD; 1 papers
- LDHB: score 0.30; CTD; 1 papers
- LOXL2: score 0.30; CTD; 1 papers
- MET: score 0.30; CTD; 1 papers
- MMP2: score 0.30; CTD; 4 papers
- MMP3: score 0.30; CTD; 2 papers
- MMP14: score 0.30; CTD; 1 papers
- MT2A: score 0.30; CTD; 1 papers
- MT3: score 0.30; CTD; 1 papers
- MYD88: score 0.30; CTD; 1 papers
- MYH9: score 0.30; CTD; 1 papers
- MYLK: score 0.30; CTD; 2 papers
- PPP1R12B: score 0.30; CTD; 1 papers
- NCAM1: score 0.30; CTD; 1 papers
- NEK2: score 0.30; CTD; 1 papers
- NME1: score 0.30; CTD; 1 papers
- NOTCH2: score 0.30; CTD; 1 papers
- PAX6: score 0.30; CTD; 1 papers
- PKM: score 0.30; CTD; 2 papers
- PLAU: score 0.30; CTD; 2 papers
- MAPK1: score 0.30; CTD; 1 papers
- MAPK3: score 0.30; CTD; 1 papers
- PTEN: score 0.30; CTD; 1 papers
- PTK2 (protein tyrosine kinase 2): score 0.30; CTD; 2 papers
- RELA: score 0.30; CTD; 2 papers
- RPL3L: score 0.30; CTD; 1 papers
- RPS6KA3: score 0.30; CTD; 1 papers
- S100A4: score 0.30; CTD; 1 papers
- S100A11: score 0.30; CTD; 1 papers
- CCL2: score 0.30; CTD; 1 papers
- CCL5: score 0.30; CTD; 1 papers
- CXCL12 (C-X-C motif chemokine ligand 12): score 0.30; CTD; 3 papers
- SET: score 0.30; CTD; 1 papers
- SHBG: score 0.30; CTD; 1 papers
- SLC6A12: score 0.30; CTD; 1 papers
- SNAI2 (snail family transcriptional repressor 2): score 0.30; CTD; 1 papers
- SMPD1: score 0.30; CTD; 1 papers
- SNAI1: score 0.30; CTD; 2 papers
- SOD2: score 0.30; CTD; 6 papers
- SORL1: score 0.30; CTD; 1 papers
- SOX11: score 0.30; CTD; 1 papers
- SP1: score 0.30; CTD; 1 papers
- SRC: score 0.30; CTD; 2 papers
- TBX15: score 0.30; CTD; 1 papers
- ZEB1: score 0.30; CTD; 1 papers
- PRDX2: score 0.30; CTD; 1 papers
- TF: score 0.30; CTD; 1 papers
- TGFB1: score 0.30; CTD; 5 papers
- TGIF1: score 0.30; CTD; 1 papers
- TIMP3: score 0.30; CTD; 1 papers
- TKT (transketolase): score 0.30; CTD; 1 papers
- TLN1: score 0.30; CTD; 1 papers
- TLR4: score 0.30; CTD; 1 papers
- TNF: score 0.30; CTD; 4 papers
- TP53BP2: score 0.30; CTD; 1 papers
- TWIST1: score 0.30; CTD; 1 papers
- TXN: score 0.30; CTD; 1 papers
- SUMO1: score 0.30; CTD; 1 papers
- VIM: score 0.30; CTD; 1 papers
- XPC: score 0.30; CTD; 1 papers
- XRCC3: score 0.30; CTD; 1 papers
- ZFP36: score 0.30; CTD; 1 papers
- ZBTB16: score 0.30; CTD; 1 papers
- CXCR4: score 0.30; CTD; 1 papers
- DEK: score 0.30; CTD; 2 papers
- HMGA2: score 0.30; CTD; 1 papers
- RECK: score 0.30; CTD; 1 papers
- ELP1: score 0.30; CTD; 1 papers
- FGF16: score 0.30; CTD; 1 papers
- S1PR2: score 0.30; CTD; 1 papers
- PAGE4 (PAGE family member 4): score 0.30; CTD; 1 papers
- ADAMTS1: score 0.30; CTD; 1 papers
- BCAR1: score 0.30; CTD; 1 papers
- ZEB2: score 0.30; CTD; 1 papers
- GAB2: score 0.30; CTD; 1 papers
- NUAK1: score 0.30; CTD; 2 papers
- HOXB13: score 0.30; CTD; 1 papers
- SEPTIN9: score 0.30; CTD; 1 papers
- HPSE: score 0.30; CTD; 1 papers
- KDM1A (lysine demethylase 1A): score 0.30; CTD; 1 papers
- BRMS1: score 0.30; CTD; 1 papers
- FOXP1: score 0.30; CTD; 1 papers
- PDCD4 (programmed cell death 4): score 0.30; CTD; 1 papers
- UBQLN1: score 0.30; CTD; 1 papers
- ANGPTL4 (angiopoietin like 4): score 0.30; CTD; 1 papers
- LEF1: score 0.30; CTD; 1 papers
- TRPM7: score 0.30; CTD; 1 papers
- ELP3: score 0.30; CTD; 1 papers
- AKR1B10: score 0.30; CTD; 1 papers
- SLC39A10: score 0.30; CTD; 1 papers
- AHNAK: score 0.30; CTD; 1 papers
- LIN28A: score 0.30; CTD; 1 papers
- CTU1: score 0.30; CTD; 1 papers
- ALKBH8: score 0.30; CTD; 1 papers
- MTDH: score 0.30; CTD; 1 papers
- TMEM139: score 0.30; CTD; 1 papers
- H19: score 0.30; CTD; 1 papers
- CTU2: score 0.30; CTD; 1 papers
- MALAT1 (metastasis associated lung adenocarcinoma transcript 1): score 0.30; CTD; 1 papers
- RNF207: score 0.30; CTD; 1 papers
- MIR141: score 0.30; CTD; 1 papers
- MIR155: score 0.30; CTD; 1 papers
- MIR191: score 0.30; CTD; 1 papers
- MIR200B: score 0.30; CTD; 1 papers
- MIR200C: score 0.30; CTD; 1 papers
- MIR21: score 0.30; CTD; 1 papers
- MIR215: score 0.30; CTD; 1 papers
- MIR217: score 0.30; CTD; 1 papers
- MIR346: score 0.30; CTD; 2 papers
- GLYCAM1: score 0.30; CTD; 1 papers
- MIR532: score 0.30; CTD; 1 papers
- HULC: score 0.30; CTD; 1 papers
- MIR940: score 0.30; CTD; 1 papers
- MIR543 (microRNA 543): score 0.30; CTD; 1 papers
- MIR874: score 0.30; CTD; 1 papers
- MIR1271: score 0.30; CTD; 1 papers
